Disease: Congenital adrenal hyperplasia
Species: Homo sapiens
Database: DisGeNET, all sources
UMLS: C0001627
Class: Disease or Syndrome

Score 0.3 or more (9):
CYP17A1 CYP21A2 HSD3B2 POR PDE8B PRKAR1A AVPR1A AVPR2 HTR4

Score 0.1 to 0.3 (16):
CYP11B1 STAR CYP11B2 KCNJ5 PRKACA PDE11A AIRE CACNA1D CYP2B6 CYP21A1P GML NR3C1 POMC USP8 TBC1D24 CDH23

Score below 0.1, mostly text-mined (62):
- TNXB (tenascin XB)
- AR (androgen receptor)
- HSD3B1 (hydroxy-delta-5-steroid dehydrogenase, 3 beta- and steroid delta-isomerase 1)
- CYP19A1 (cytochrome P450 family 19 subfamily A member 1)
- GLO1 (glyoxalase I)
- HLA-A (major histocompatibility complex, class I, A)
- CHST3 (carbohydrate sulfotransferase 3)
- NR0B1 (nuclear receptor subfamily 0 group B member 1)
- CRH (corticotropin releasing hormone)
- CYP2C19 (cytochrome P450 family 2 subfamily C member 19)
- GH1 (growth hormone 1)
- GIP (gastric inhibitory polypeptide)
- HLA-B (major histocompatibility complex, class I, B)
- HSD11B2 (hydroxysteroid 11-beta dehydrogenase 2)
- CYP4F3 (cytochrome P450 family 4 subfamily F member 3)
- MC2R (melanocortin 2 receptor)
- REN (renin)
- RNU1-4 (RNA, U1 small nuclear 4)
- SRY (sex determining region Y)
- TNXA (tenascin XA (pseudogene))
- ACADVL (acyl-CoA dehydrogenase very long chain)
- ATP7B (ATPase copper transporting beta)
- AVP (arginine vasopressin)
- AZF1
- BCL2 (BCL2 apoptosis regulator)
- C4B (complement C4B (Chido/Rodgers blood group))
- CGA (glycoprotein hormones, alpha polypeptide)
- CGB3 (chorionic gonadotropin subunit beta 3)
- CRYGD (crystallin gamma D)
- CYP3A7 (cytochrome P450 family 3 subfamily A member 7)
- CYP2B7P (cytochrome P450 family 2 subfamily B member 7, pseudogene)
- CYP11A1 (cytochrome P450 family 11 subfamily A member 1)
- ENPEP (glutamyl aminopeptidase)
- FH (fumarate hydratase)
- GRB7 (growth factor receptor bound protein 7)
- HADHA (hydroxyacyl-CoA dehydrogenase trifunctional multienzyme complex subunit alpha)
- HLA-DRB1 (major histocompatibility complex, class II, DR beta 1)
- HTC2 (hypertrichosis 2 (generalized, congenital))
- TNC (tenascin C)
- LEP (leptin)
- MDH2 (malate dehydrogenase 2)
- MEN1 (menin 1)
- SERPINA1 (serpin family A member 1)
- PRKACB (protein kinase cAMP-activated catalytic subunit beta)
- PROP1 (PROP paired-like homeobox 1)
- SDHB (succinate dehydrogenase complex iron sulfur subunit B)
- SDHD (succinate dehydrogenase complex subunit D)
- SULT2A1 (sulfotransferase family 2A member 1)
- TP53 (tumor protein p53)
- TWIST1 (twist family bHLH transcription factor 1)
- VWF (von Willebrand factor)
- TGM5 (transglutaminase 5)
- PPIG (peptidylprolyl isomerase G)
- SCO2 (synthesis of cytochrome C oxidase 2)
- ARMC5 (armadillo repeat containing 5)
- COASY (Coenzyme A synthase)
- CGB5 (chorionic gonadotropin subunit beta 5)
- CGB8 (chorionic gonadotropin subunit beta 8)
- RBM45 (RNA binding motif protein 45)
- OTOA (otoancorin)
- EYS (EGF-like photoreceptor maintenance factor)
- LOC110673972
